Organism: Macaca mulatta
Source: Gene Ontology annotations
Aspect: biological process
Evidence codes: IEA electronic annotation

Genes annotated directly (3):
- PDGFA (platelet derived growth factor subunit A): involved in, IEA
- PDGFB (platelet derived growth factor subunit B): involved in, IEA
- PDGFRB (platelet derived growth factor receptor beta): involved in, IEA

GO term: positive regulation of metanephric mesenchymal cell migration by platelet-derived growth factor receptor-beta signaling pathway
Any process that increases the frequency, rate or extent of metanephric mesenchymal cell migration resulting from the platelet-derived growth factor receptor-beta signaling pathway.
Identifier: GO:0035793
Synonyms: positive regulation of metanephric mesenchymal cell migration by betaPDGF receptor signaling pathway; positive regulation of metanephric mesenchymal cell migration by PDGF receptor-beta signaling pathway; positive regulation of metanephric mesenchymal cell migration by PDGFR-beta signaling pathway; positive regulation of metanephric mesenchymal cell migration by platelet-derived growth factor receptor-beta signalling pathway
Parent terms: is a regulation of metanephric mesenchymal cell migration by platelet-derived growth factor receptor-beta signaling pathway; is a positive regulation of metanephric mesenchymal cell migration
